Set: CORL105 LUNG TenPx13
Species: Homo sapiens
Database: Enrichr library CCLE Proteomics 2020
Set type: proteins with high abundance in a cell line or tissue by mass spectrometry
Resource: https://portals.broadinstitute.org/ccle

Genes (634):
ABCA1, ABCA2, ABCB4, ABHD10, ABL1, ABL2, ABTB2, ABTB3, ACAD11, ACADL, ACADS, ACADSB, ACY1, ADCK2, ADCY10, ADIPOR1, ADIPOR2, AFG2A, AFG2B, AFG3L2, AFMID, AGTPBP1, AIFM1, AIFM2, AKR1D1,
AKT1S1, ALAS1, ALDH3B1, ALDOA, ALG1, ALG2, ALPK1, ALS2, ANKS3, ANKS6, ANKZF1, ANO9, ANTKMT, AP3D1, AP3M1, AP3S1, AP4B1, AP4E1, APEH, APH1B, APLP1, AREG, AREL1, ARHGEF26, ARL2,
ARMC6, ARRDC3, ASB1, ATP2B1, ATP6AP1, ATP6V0A2, ATP6V0C, ATP6V0D1, ATP7B, ATP9B, ATXN7L1, BBS7, BET1, BFAR, BLTP2, BRSK1, BZW1, C1R, C1S, C6orf136, CAMSAP1, CARMIL2, CARS2, CBR1, CC2D2A,
CCDC144A, CCDC22, CCDC60, CCDC93, CCN3, CD177, CD180, CD22, CD33, CD74, CD99L2, CDH11, CDH2, CDIP1, CES3, CFAP100, CFAP410, CGRRF1, CHMP1B, CHMP3, CHST2, CHST3, CHST7, CIAO1, CIAO2A,
CILP2, CINP, CLDN2, CLK1, CLPP, COL21A1, COMMD1, COMMD10, COMMD5, COMMD7, COPZ2, COQ10B, COQ4, COQ9, COX11, CPEB2, CPNE7, CRAT, CREB3L2, CREG1, CRY1, CSGALNACT1, CST5, CTSF, CTSL,
CUL9, CXCR4, CYB561A3, CYBA, CYP3A4, CYP4F3, CYTIP, D2HGDH, DAGLA, DAPK1, DBX1, DDX28, DEF8, DEMA1, DENND1A, DIS3L2, DLG5, DMBT1, DNAJC15, DNAJC25, DPCD, DTD2, DTWD2, DTYMK, DUSP23,
DYM, EARS2, ECHDC1, ECI2, EEF2, EEF2K, EFL1, EHBP1, EIF5A2, ELOVL7, ENTPD6, ENTR1, EOGT, EPB41L4A, EPHA10, EPHB6, EPS15L1, ERAL1, ERC1, ETFBKMT, FA2H, FABP2, FAHD1, FAM185A, FAM219B,
FAR1, FARSB, FASTKD1, FBXL8, FBXO38, FBXW4, FECH, FHIP1A, FHOD3, FKTN, FLRT2, FMNL1, FSTL3, FTH1, FTSJ1, FUT4, G6PC3, GAGE2A, GALNT8, GAPDH, GBE1, GEMIN5, GHDC, GIMAP1, GLRX2,
GLUD2, GMPR2, GOT1, GOT2, GPI, GRB14, GSDME, GSTM1, GSTM4, GSTT1, GSTZ1, GTPBP6, GUCD1, HAGHL, HBEGF, HBG2, HBZ, HDDC3, HECTD1, HECTD4, HERC4, HEXD, HFE, HLA-C, HLA-DMA,
HLA-DMB, HLA-DOA, HLA-DOB, HLA-DPA1, HLA-DPB1, HLA-DQA1, HLA-DRA, HLA-DRB1, HLA-DRB3, HLCS, HMGXB3, HPCA, HPS6, HSD17B12, HSF2, HSP90AB3P, HSPD1, HTRA1, HYPK, IDE, IDH3A, IDH3B, IER5, IGHMBP2, INVS,
IRF3, IRS1, ITIH3, JMJD4, JMJD6, KATNAL1, KCTD21, KDM4B, KDM4D, KIF27, KIFC3, KLHDC7A, KLHL11, KLHL15, KLHL27, KLK11, KYAT1, KYNU, L3HYPDH, LANCL1, LARP6, LATS2, LCMT2, LDAH, LDHA,
LDLRAD3, LENG9, LIF, LIPA, LIPT1, LRMDA, LRRC53, LTBP4, LTO1, LYPD1, LYRM7, LYSMD2, MAB21L1, MAN2B1, MAN2C1, MAOB, MAP1LC3B2, MAP2K1, MAP3K21, MAP3K9, MARS2, MAST3, MBLAC2, METTL15, METTL25,
METTL2A, METTL5, METTL8, MGRN1, MIA2, MIB1, MLKL, MMP7, MOCS1, MPC2, MPI, MPRIP, MRM1, MRPL20, MRPL23, MRPL32, MRPL34, MRPL47, MRPS12, MRPS2, MRPS5, MT-ATP6, MT-CO1, MT-ND1, MT-ND4,
MTARC2, MTFMT, MTHFS, MUC13, MYDGF, MYH7, MYO1E, MYOC, MYRF, NAA25, NAA50, NAAA, NADSYN1, NAGLU, NAP1L1, NAP1L4, NARS1, NBR1, NCOA4, NDFIP1, NDUFA10, NDUFA11, NDUFA13, NDUFA2, NDUFA6,
NDUFA8, NDUFA9, NDUFAF1, NDUFAF2, NDUFB3, NDUFB4, NDUFB7, NDUFB8, NDUFB9, NDUFC1, NDUFS1, NDUFS2, NDUFS3, NDUFS5, NDUFV1, NDUFV3, NEDD4L, NEK8, NEU3, NGRN, NIPA1, NIPAL1, NOL3, NOSTRIN, NOXA1,
NPC1, NPHP3, NR3C1, NR3C2, NRBP2, NUDT12, NUDT16, NUDT19, NUDT22, NUDT6, NUDT8, OGDH, OGDHL, OLA1, OSBPL1A, OSBPL8, OTOA, OVCA2, PACC1, PADI2, PAGE5, PAOX, PAQR4, PARD3B, PARVB,
PCBD2, PCCA, PCDHA13, PCDHB13, PCDHB5, PCDHGB5, PCDHGC4, PCLO, PCNX1, PDCD2L, PDE4A, PDPK1, PDSS1, PDSS2, PDZD8, PENK, PGAP2, PGAP4, PGGHG, PIGN, PIP5K1A, PKLR, PLA2G2D, PLBD2, PLCB4,
PLCD3, PLEKHM1, PLPP3, PLSCR4, PML, POLI, POLR1B, POLRMT, PORCN, PPFIA3, PPIF, PPP4R1, PRCP, PREX2, PRMT3, PSG3, PSMB7, PTCD2, PTPRM, PTRH2, PYROXD2, QSOX2, QTRT1, QTRT2, R3HCC1,
RAB11FIP5, RAB3IL1, RAB7B, RABEPK, RAD52, RAPGEF4, RBFA, RBKS, REEP6, RELA, RET, RETSAT, REX1BD, RGP1, RHOG, RIC8B, RILP, RNF123, RNF128, RNF13, RNF130, RNF19A, RNLS, RPL22L1, RRN3,
RRP8, RSAD1, RTTN, RXYLT1, S100A5, SAA2, SAC3D1, SAMTOR, SCRN2, SCRN3, SEC24B, SEL1L3, SERPINB1, SERPINB9, SETD6, SETD7, SETD9, SEZ6L2, SF3B4, SGIP1, SGPP2, SH3D19, SIAE, SIGLEC10, SIRT3,
SIRT6, SLC12A8, SLC16A7, SLC22A5, SLC25A26, SLC2A6, SLC2A8, SLC35E1, SLC35G2, SLC46A1, SLC67A1, SLC6A14, SLC9A7, SLFN14, SLIT3, SLK, SMAD2, SMAD4, SMOC1, SMPD1, SMPD3, SMYD5, SNAP47, SOCS6, SORD,
SPARCL1, SPG7, SPHK2, SPIDR, SPR, SRGAP1, SRXN1, ST3GAL1, ST3GAL2, STC1, STMN3, STOML1, STRIP2, STX17, STXBP6, SUCLG1, SUCLG2, SUGCT, SULT1A1, SULT1C4, SYNPO, SYVN1, TANGO6, TCAIM, TCIRG1,
TCTN3, TDRP, TEPSIN, TESMIN, TFPI2, THAP4, THG1L, TICAM1, TIMM8A, TMEM106A, TMEM132B, TMEM163, TMEM177, TMEM179B, TMEM184C, TMEM192, TMEM260, TMEM92, TNFRSF11B, TOB1, TOR1AIP2, TPCN2, TPP1, TRAF6, TRAP1,
TRIM47, TRIM68, TRMT61B, TSC1, TSEN15, TSPAN3, TSPAN4, TSR3, TTL, TUBGCP4, TXNRD1, TXNRD3, UBAC1, UBIAD1, UGT2B11, UMPS, UNC119, UPK3B, UQCR10, UQCRC1, UQCRFS1, USH2A, USP12, USP47, USP9X,
VCX3B, VCY, VEZT, VPS26A, VPS9D1, VWA8, VWDE, WASH2P, WASHC2A, WASHC3, WDR62, WHAMM, WNT5B, WWC1, WWC2, XDH, YAE1, YBEY, ZBTB32, ZC3H12C, ZCCHC2, ZDHHC23, ZDHHC9, ZFYVE27, ZNF189,
ZNF205, ZNF337, ZNF467, ZNF525, ZNF587, ZNF598, ZNF692, ZNF7, ZNF812P
